GO term: homophilic cell-cell adhesion
Species: Sus scrofa
Database: Gene Ontology annotations
Description: The attachment of an adhesion molecule in one cell to an identical molecule in an adjacent cell.
Identifier: GO:0007156
Parent terms: is a cell-cell adhesion
Aspect: biological process
Evidence codes: IBA biological aspect of ancestor; IEA electronic annotation; ISS sequence or structural similarity

Genes annotated directly (4):
- CLSTN2 (calsyntenin 2): involved in, IEA; IBA
- CLSTN3 (calsyntenin 3): involved in, IEA; IBA
- DSCAML1 (DS cell adhesion molecule like 1): involved in, IBA; IEA
- NECTIN1 (nectin cell adhesion molecule 1): involved in, ISS; IBA

Genes annotated directly: involved in, IEA (83):
CDH10, CDH2, A0A287AWH9, CLSTN1, CELSR2, PCDH11X, PLXNB3, CDHR5, LOC100155738, CDH12, I3L8B4, CDH4, CDH18, CDH8, I3LDU6, DSC1, CELSR1, ROBO1, DSG2, DSG4, CDH19, CDH7, PCDH7, DSG1, PCDHB1,
CDH13, A0A8W4F942, CDHR2, PCDH19, DCHS2, CDH20, DCHS1, DSC3, CDH9, PCDH20, PCDH17, PCDH9, PCDHA3, CDH15, PCDHGA6, DSC2, CDH24, LOC100514515, FAT2, CELSR3, PCDH1, PTPRT, CDH5, CDH11, CDH23,
LOC110259512, RET, LOC100739498, CDH6, CDHR3, CDH17, PCDHGB1, PECAM1, A0A286ZWZ6, CDH22, PCDHGA4, ICAM5, PLXNB2, CDHR4, DSG3, CDH1, PCDH12, FAT4, A0A287BAK9, CDH16, PCDHB7, PTPRM, CDH3, A0A5G2R1G2, PCDH18,
CDHR1, CADM1, LOC100621701, PCDH15, LOC110259515, LOC100521779, LOC100624174, PCDH10

Genes annotated directly: involved in, IBA (20):
- DSCAM (DS cell adhesion molecule)
- CEACAM18 (CEA cell adhesion molecule 18)
- MYOT (myotilin)
- POSTN (periostin)
- NECTIN4 (nectin cell adhesion molecule 4)
- PTK7 (protein tyrosine kinase 7 (inactive))
- TGFBI (transforming growth factor beta induced)
- CADM3 (cell adhesion molecule 3)
- NEXN (nexilin F-actin binding protein)
- PVR (PVR cell adhesion molecule)
- NCAM1 (neural cell adhesion molecule 1)
- NECTIN3 (nectin cell adhesion molecule 3)
- HMCN2 (hemicentin 2)
- NECTIN2 (nectin cell adhesion molecule 2)
- CNTN4 (contactin 4)
- CHL1 (cell adhesion molecule L1 like)
- ESAM (endothelial cell adhesion molecule)
- CADM4 (cell adhesion molecule 4)
- IGSF23 (immunoglobulin superfamily member 23)
- SDK1 (sidekick cell adhesion molecule 1)
